Organism: Homo sapiens
Source: Enrichr library ChEA 2022
Set type: target genes near binding peaks of a transcription factor in ChIP experiments
Resource: https://maayanlab.cloud/chea3/

Genes (1610):
A1BG, AAK1, ABCA7, ABHD12B, ABHD3, ACADM, ACAT1, ACOT7, ACP5, ACSL5, ACSM1, ACSS1, ACTG2, ACTN1, ACTR1B, ACTR2, ACTR3, ACY1, ACY3, ACYP2, ADAMDEC1, ADAMTS1, ADAMTS14, ADAMTS17, ADAR,
ADARB2, ADM, ADORA2A, AEN, AFF1, AGTRAP, AGXT, AHCTF1, AHSG, AIM2, AIP, AK2, AKAP4, AKR1B10, ALCAM, ALDH9A1, ALDOA, ALKBH8, ALOXE3, AMBRA1, AMN1, AMPD3, ANAPC7, ANKRD33, ANKRD44,
ANKRD54, ANP32E, ANTXRL, ANXA11, ANXA2, AP3B1, AP4E1, APBA2, APBB1IP, APOBEC3B, APOD, APOL3, APOLD1, AQP3, ARAP3, ARF4, ARHGAP11A, ARHGAP11B, ARHGAP26, ARHGAP30, ARHGAP5, ARHGAP9, ARHGDIA, ARHGEF2, ARID1A,
ARID5B, ARL2, ARL5B, ARL6IP5, ASAH2, ASB2, ASB8, ASH1L, ASL, ASXL1, ASXL2, ATAD1, ATAD2, ATAD2B, ATAD3B, ATF3, ATF6, ATG10, ATG16L2, ATG4C, ATL1, ATP10A, ATP11A, ATP13A1, ATP13A2,
ATP2A3, ATP2B4, ATP8B2, ATXN1, ATXN2L, AURKAIP1, AVEN, AVPR2, B2M, B4GALNT3, BAALC, BAG5, BATF3, BAZ1A, BBC3, BCAS4, BCAT1, BCL11B, BCL2, BCL2A1, BCL2L14, BCL3, BCL6, BCL9, BCR,
BDH1, BIN2, BIRC2, BLZF1, BMP2K, BNIP3L, BRCA2, BRD1, BRD3, BRI3BP, BRWD1, BSCL2, BSND, BST2, BTBD19, BTF3L4, BTG1, BTG2, BTRC, C1QL1, C1QTNF4, C1QTNF7, CA1, CA14, CA6,
CAB39, CACYBP, CALCB, CALCOCO2, CALM3, CAMK1D, CAMK2D, CAMK2G, CAMTA2, CAP1, CAPN14, CAPRIN1, CAPSL, CARHSP1, CASC3, CASK, CASP8, CAT, CBR3, CBX8, CCAR1, CCDC15, CCDC18, CCDC28B, CCDC3,
CCDC6, CCDC80, CCDC88C, CCDC97, CCIN, CCL27, CCND2, CCND3, CCNL1, CCR10, CCR7, CCT3, CCT6B, CD226, CD27, CD276, CD300A, CD3D, CD4, CD44, CD48, CD58, CD69, CD79A, CD82,
CD86, CD9, CDC14A, CDC14B, CDC20, CDC42, CDC42SE1, CDC50B, CDC7, CDC73, CDCA7L, CDH24, CDH3, CDHR1, CDK11A, CDK2AP1, CDK2AP2, CDK9, CDKN1B, CDKN2AIP, CDKN2B, CDKN2C, CDKN3, CDO1, CDR2,
CDT1, CDYL2, CEBPB, CEL, CELA3B, CELF1, CELF2, CEP164, CEP170, CEP350, CEP68, CEP97, CFLAR, CHD1, CHD3, CHD4, CHI3L2, CHKA, CHORDC1, CHST12, CIB1, CIDEA, CISD3, CKMT1A, CKS2,
CLCA2, CLEC2D, CLEC4F, CLIC1, CLINT1, CLIP4, CLK3, CLK4, CLNS1A, CLPP, CLRN2, CNDP2, CNN2, CNNM2, CNOT6, CNOT6L, COG3, COG4, COL18A1, COL19A1, COL9A2, COMMD3, COPS3, COPS8, CORO1A,
CORO1C, CORO6, COX18, COX4I2, CPD, CPEB3, CPPED1, CPSF3, CPT1A, CPT2, CRCP, CREB1, CREBZF, CRTAC1, CSF3R, CSK, CSNK1G2, CSRP1, CSTA, CSTB, CSTF2T, CSTF3, CTBS, CTDP1, CTDSP1,
CTDSPL, CTH, CTLA4, CTNNAL1, CTSC, CTSW, CTSZ, CTTN, CUTC, CXCR2, CXCR4, CXCR5, CXCR6, CYFIP2, CYP20A1, CYP26A1, CYP46A1, CYP4A11, CYP4A22, D2HGDH, DAAM1, DACT1, DAGLA, DBT, DCAF11,
DCAF12, DCAF4, DCAF8, DCAKD, DCLRE1C, DCT, DCUN1D4, DDC, DDI2, DDIT3, DDIT4, DDX50, DDX51, DDX55, DDX6, DEFB132, DENND1B, DENND2D, DENND4B, DENND5A, DENND5B, DEPDC1, DFFA, DGAT1, DGKA,
DGKD, DHH, DHRS12, DHRS3, DHX58, DIABLO, DIS3L, DIXDC1, DLG4, DMRTA2, DNAJB1, DNAJB12, DNAJB4, DNAJC11, DNAJC3, DNTTIP2, DOCK10, DOT1L, DPEP3, DPYSL2, DRC2, DTHD1, DTL, DUSP10, DUSP16,
DUSP2, DUSP28, DUSP5, DUSP6, DUT, DYRK3, E2F1, E2F2, E2F3, EBF1, ECE1, ECHDC1, ECSCR, ECT2, EDEM3, EEA1, EEIG1, EEIG2, EFHB, EGLN1, EGLN2, EGLN3, EGR2, EHBP1L1, EHD4,
EID3, EIF1AD, EIF2B3, EIF3B, ELAVL1, ELOF1, EML2, EMX2, ENDOD1, ENO1, ENSA, ENTPD4, ENTPD8, EPB41, EPOR, ERI3, ERLIN2, ERP29, ESRP2, ESYT1, ETS1, ETV6, EVI2A, EVI2B, EVL,
EXOC7, EXOSC1, EXOSC4, EXTL1, EXTL2, EZH2, F11R, F5, FAAH, FAAH2, FADD, FAM13B, FAM153A, FAM161B, FAM167B, FAM184B, FAM32A, FAM53C, FAM78B, FAM90A1, FAS, FASLG, FBRS, FBRSL1, FBXL14,
FBXL22, FBXL3, FBXO25, FBXO33, FBXO34, FBXO48, FBXO6, FCAMR, FCER2, FCHO1, FCHSD2, FCRL1, FDPS, FEM1A, FFAR1, FGF11, FGFR1, FH, FHAD1, FKBP2, FLAD1, FLI1, FLNB, FLT1, FMNL3,
FMO5, FOLR3, FOSL2, FOXB1, FOXJ3, FOXK1, FOXN2, FOXO1, FREM2, FRG2B, FRMD8, FURIN, FUT7, FXR1, FXYD2, FXYD5, FYRD1, GABPB2, GABRB2, GADD45B, GADD45G, GALM, GALNT5, GALNT7, GAPDH,
GAS2, GAST, GBP2, GBP5, GCAT, GCKR, GCLM, GDI2, GGA1, GGNBP2, GGPS1, GGT5, GIMAP4, GINS3, GJA3, GK, GLB1L3, GLIPR2, GLRX, GLUL, GMEB2, GML, GNAQ, GNL2, GNL3,
GNPAT, GNPDA1, GP5, GPATCH3, GPBAR1, GPBP1L1, GPHN, GPN1, GPN2, GPR132, GPR137, GPR148, GPR171, GPR19, GPR63, GPR65, GPR68, GPSM2, GRAP, GREM2, GRHL3, GRK5, GRK6, GRTP1, GSG1,
GSG1L, GSK3A, GSPT1, GSR, GSTM3, GSTO1, GTF2A1, GTF2I, GTF2IRD2B, GTF3A, GTPBP8, GYPC, GZF1, GZMK, HCFC1, HDAC1, HDC, HDGF, HECTD1, HEG1, HERC6, HEXIM1, HEXIM2, HEY2, HHAT,
HHEX, HIRIP3, HK1, HKDC1, HLA-DMA, HMGB1, HMGN2, HMGN4, HMOX1, HNRNPA0, HNRNPA1, HNRNPL, HNRNPU, HOMEZ, HOXB13, HPS4, HRAS, HS3ST3B1, HSBP1, HSP90AB1, HSP90B1, HSPA1L, HTT, ICOSLG, ID1,
ID3, IDS, IER5, IER5L, IFFO1, IFFO2, IFI16, IFI6, IFIT1, IFIT3, IFITM1, IFNA2, IFNAR1, IFNAR2, IFT38, IGF1, IGF2BP3, IGFBP4, IGFBP5, IKBKE, IKZF1, IL10, IL10RA, IL12RB1, IL15RA,
IL16, IL17RA, IL21R, IL23R, IL2RA, IL6R, INHBC, INPP5A, INPPL1, INTS3, IQCC, IQSEC1, IRF2BP1, IRF2BP2, IRF8, IRS1, ISCU, ISG20, ISL2, ITFG2, ITGA4, ITGB3BP, ITGB7, ITPKA, ITPR2,
ITPRIP, IVNS1ABP, IWS1, JAK1, JOSD1, JTB, JUN, JUNB, JUND, JUP, KATNB1, KBTBD3, KCNA3, KCNAB2, KCNH8, KCNIP2, KCNJ1, KCNJ5, KCNK6, KCNQ5, KCTD1, KDM1A, KDM2B, KDM5B, KDM6B,
KDSR, KHDRBS1, KIAA0040, KIAA1217, KIAA2013, KIF14, KIF1B, KIF20B, KIF21B, KIF2C, KIF5B, KLC2, KLF11, KLF2, KLF5, KLF6, KLF9, KLHL21, KLHL27, KNTC1, KPNA2, KPNB1, KRI1, KRT8, KRTAP10-5,
KRTAP12-4, KSR1, KTN1, LAMP1, LAMP2, LAMP3, LAPTM5, LAX1, LAYN, LBH, LCN9, LCOR, LCORL, LCP1, LDLR, LEMD2, LEP, LETMD1, LGALS1, LGALS7, LGALS7B, LGALS9C, LGI1, LGTN, LIN54,
LIPE, LMAN1, LMBR1, LMO7, LOC93622, LPAR6, LPCAT4, LPIN1, LRIG2, LRP10, LRP8, LRRC37A3, LRRC8C, LRRFIP1, LSG1, LY75, LY9, LYAR, LYL1, LYRM1, LYSMD2, MACF1, MADD, MALT1, MAMDC2,
MAP1A, MAP1LC3B, MAP3K5, MAPK14, MAPK6, MAPKAPK3, MAPKAPK5, MAZ, MBD6, MBOAT4, MBP, MCCC1, MCFD2, MDFIC, MDH1, MDM2, ME2, MECR, MED11, MED15, MED16, MED18, MEN1, METTL3, METTL5,
MEX3C, MFF, MFNG, MGA, MGAT2, MGP, MGST3, MIB2, MICB, MID1IP1, MIF, MIF4GD, MIIP, MKNK1, MKNK2, MKRN1, MKX, MLLT10, MLLT6, MMACHC, MNT, MORF4L1, MORF4L2, MPHOSPH6, MPZL3,
MRGPRX3, MRPL11, MRPL20, MRPL24, MRPL33, MRPL37, MRPL9, MRPS15, MSL2, MT2A, MTF2, MTM1, MTMR1, MTMR11, MTMR6, MTNR1B, MTOR, MUC1, MUC17, MUL1, MUS81, MUTYH, MXI1, MYADM, MYB,
MYBL1, MYC, MYCBP2, MYEOV, MYL12A, MYLIP, MYO1G, N4BP1, N4BP2, NAA20, NAA40, NAB2, NADSYN1, NAGLU, NANOS1, NAP1L4, NASP, NBPF1, NBPF15, NBPF3, NBPF9, NCOA3, NCSTN, NDFIP2, NDST2,
NDUFA10, NDUFA12, NDUFS5, NECAP1, NECAP2, NEIL1, NEK1, NEK2, NEK7, NEK8, NET1, NEURL2, NFAT5, NFATC1, NFE2L1, NFE2L3, NFKBIZ, NFYC, NGLY1, NID1, NIPAL3, NIPBL, NKD1, NKG7, NLRP6,
NME7, NOG, NOP2, NOTCH2, NPAT, NPC1, NPM1, NR3C2, NRAP, NRBP1, NRIP3, NRL, NRP1, NUCB1, NUCKS1, NUDC, NUDT15, NUP210, NUP210L, NUP62, NUP93, NUTF2, NVL, OAT, OGN,
OLFML2B, OR10A3, OR4D1, OR52K2, OR52R1, ORAI1, ORAI2, ORAI3, OSBPL9, OTUD7B, OXCT2, P2RX7, P4HB, PABPN1, PAFAH2, PAN3, PANK3, PANK4, PANX3, PARK7, PARP1, PARP4, PATZ1, PAX8, PAXIP1,
PBXIP1, PCDHGB5, PCIF1, PCK2, PCM1, PCSK7, PDCD4, PDCD6, PDE4B, PDE8B, PDHX, PDS5B, PELI2, PELP1, PER1, PEX11G, PEX13, PEX14, PFN1, PGM1, PGPEP1, PGS1, PHACTR2, PHC3, PHF1,
PHF20, PHF21A, PHLDB2, PHYH, PIGC, PIGK, PIGV, PIK3CD, PIK3IP1, PIK3R2, PIK3R3, PIM1, PIM2, PIN1, PINK1, PITPNM2, PJA2, PKD1L2, PKD2L1, PLA2G6, PLAC1, PLAU, PLCB2, PLCD1, PLEC,
PLEKHA1, PLEKHF2, PLEKHM2, PLEKHO1, PLXDC1, PMVK, PNMA1, PNN, PNP, PNRC2, POFUT4, POLR3A, POLR3E, POMP, POU2AF1, PPIAL4A, PPIAL4C, PPIAL4D, PPIAL4E, PPIAL4G, PPIE, PPIL4, PPM1B, PPM1D, PPM1K,
PPOX, PPP1CC, PPP1R14B, PPP1R16B, PPP1R2, PPP1R3E, PPP1R8, PPP3CB, PPP3R1, PPRC1, PPT1, PPTC7, PRAMEF15, PRDM1, PRDX6, PRG4, PRKCE, PRKCQ, PRKD2, PRMT2, PRMT5, PRP4K, PRPF3, PRPF38B, PRPF39,
PRR14, PRRT3, PRSS27, PSD4, PSMA6, PSMB11, PSMB4, PSMD1, PSPH, PSRC1, PTAR1, PTBP2, PTDSS2, PTGER2, PTGER3, PTGER4, PTGES3, PTOV1, PTP4A2, PTPN2, PTPN22, PTPN3, PTPN6, PTPN7, PTPRC,
PTPRCAP, PTPRE, PTPRH, PTX3, PVRIG, PXK, PYCARD, PYHIN1, QTMAN, RAB11FIP5, RAB18, RAB21, RAB24, RAB27A, RAB33A, RAB37, RAB38, RAB3GAP1, RAB43, RAB5B, RAB8B, RAC2, RAC3, RAD51, RAD54L2,
RALBP1, RALGAPA2, RALGAPB, RANBP9, RAP1A, RAP1B, RAP2A, RAPGEF6, RASA2, RASA3, RASGEF1B, RASGRP1, RASGRP2, RASSF1, RASSF5, RAX, RBBP4, RBBP5, RBM15, RBM23, RBM26, RBM8A, RBP1, RCAN3, RCBTB2,
RCC2, RCOR1, RCOR3, RCSD1, RDH11, RELA, RELL1, REP15, REPIN1, RER1, RERE, RFC4, RFESD, RFTN1, RFX5, RFX7, RGMB, RGS19, RGS2, RGS9BP, RHEBL1, RHOC, RHOF, RHOG, RHOH,
RIMKLB, RIOK3, RLN1, RNASE4, RNASE6, RNASEL, RNF113B, RNF125, RNF126, RNF138, RNF149, RNF167, RNF170, RNF187, RNF213, RNF34, RNF44, RNFT1, RNH1, RNPEPL1, ROPN1L, RORC, RPL15, RPLP2, RPP30,
RPS15A, RPS6KA1, RPS6KA5, RRAGC, RRM2, RRP1B, RRP7A, RSBN1, RTN4, RUMY1, RUMY2, RUMY4, RUNX3, S100A13, S100A4, S100A6, S100PBP, S1PR1, S1PR4, SAA2, SAMD10, SAMD13, SAP30, SCAMP2, SCARF1,
SCD, SCGB1A1, SCGB1C1, SCML4, SCN10A, SCT, SCYL3, SDC4, SDHB, SEC11A, SEC11C, SEC22B, SEC61A2, SECTM1, SELL, SELPLG, SEPHS1, SERBP1, SERPINE1, SERPINF1, SERPINF2, SERTAD2, SESN1, SESN2, SETD5,
SETDB2, SF1, SF3A3, SFMBT1, SFMBT2, SFPQ, SFXN4, SGK1, SGMS1, SGSM1, SH2B3, SH2D3C, SH2D4B, SH2D6, SH3BGRL3, SH3BP5L, SHC4, SHMT2, SHOC2, SIDT2, SIGIRR, SIM2, SIN3A, SIRAL2, SIRT5,
SIT1, SKA2, SKAP1, SKI, SLA, SLAIN1, SLAMF6, SLAMF7, SLBP, SLC12A6, SLC15A4, SLC16A5, SLC17A7, SLC17A9, SLC18A1, SLC19A2, SLC1A3, SLC22A16, SLC25A10, SLC25A30, SLC25A35, SLC26A1, SLC27A2, SLC2A3, SLC30A1,
SLC30A7, SLC33A1, SLC35A3, SLC37A4, SLC38A1, SLC38A12, SLC38A2, SLC39A1, SLC41A2, SLC44A2, SLC5A10, SLC5A5, SLC7A5, SLC7A9, SLC9D1, SLFN12, SLFN5, SLMAP, SLTM, SMAD7, SMAP2, SMARCA2, SMARCD2, SMC3, SMCHD1,
SMG1, SMG5, SMG7, SNCA, SND1, SNRPA1, SNRPD1, SNTB2, SNX20, SNX30, SOCS1, SOCS2, SOCS3, SOCS6, SORL1, SOS1, SOS2, SOX17, SP1, SP3, SPAG8, SPAG9, SPC24, SPINK2, SPN,
SPRY1, SPTBN1, SPTY2D1, SRCAP, SREBF1, SRF, SRM, SRRD, SRRM1, SSBP2, SSR2, SSX2IP, ST3GAL1, ST3GAL4, ST7L, ST8SIA1, ST8SIA4, STAG2, STAM, STAT5B, STAT6, STAU1, STAU2, STC2, STEAP1,
STIL, STIP1, STK11, STK16, STK35, STK38, STK39, STMN1, STRN3, STT3A, STX11, STX12, STX16, STX1A, SULT1A1, SULT1A2, SUMF2, SUN2, SYF2, SYN1, SYNCRIP, SYT1, SYT12, SYTL1, SYTL3,
TAB2, TACSTD2, TAF5, TAGLN2, TAP2, TARDBP, TAX1BP1, TBC1D22B, TBL1XR1, TBX21, TCEA2, TCEA3, TCEANC, TCHH, TCIRG1, TDRD3, TDRKH, TERF1, TESK2, TET1, TEX2, TGFB1, TGFBR2, TGOLN2, THAP3,
THAP4, THAP9, TIAL1, TIFA, TIMM10, TIPRL, TJP2, TLE4, TLK2, TM6SF1, TM7SF3, TM9SF2, TMBIM4, TMC8, TMCO4, TMED5, TMEM106C, TMEM107, TMEM123, TMEM138, TMEM14C, TMEM167B, TMEM169, TMEM185B, TMEM201,
TMEM204, TMEM212, TMEM222, TMEM278, TMEM39B, TMEM50A, TMEM59, TMEM63C, TMEM65, TMEM69, TMEM87A, TMIGD1, TMPO, TMSB10, TMSB4X, TMTC4, TNF, TNFRSF10D, TNFRSF13B, TNFRSF1B, TNFSF12-TNFSF13, TNFSF4, TNIP1, TNKS2, TNRC6B,
TOB1, TOMM40, TOR1AIP1, TOR3A, TP53BP2, TP53I11, TP53INP1, TPCN1, TPM3, TPM4, TPP2, TPT1, TRAF3IP2, TRERF1, TRIM11, TRIM15, TRIM3, TRIM33, TRIM38, TRIM48, TRIM64B, TRIM69, TRIM7, TRIM72, TRIM8,
TRIT1, TRNP1, TRPM2, TRPM8, TRPS1, TRPV2, TRRAP, TSHR, TSSC4, TTBK2, TTC22, TTC39B, TTC9C, TTF1, TTF2, TUBB2B, TXLNA, TXNDC12, U2AF1L4, UAP1, UBAC2, UBC, UBE2D2, UBE2E3, UBE2G1,
UBE2J1, UBE2Q2, UBQLN2, UBR4, UBR5, UBXN10, UBXN11, UCHL5, UCP2, UGP2, UHRF1, ULBP2, ULK3, UQCR11, USP1, USP25, USP32, USP33, USP36, USP42, USP44, USP47, USP48, USP5, USP7,
UXS1, VAC14, VAMP4, VAPA, VASP, VDAC3, VIM, VPS26B, VPS37B, VPS45, VPS8, VWF, WASF2, WBP1, WBP4, WDFY1, WDR1, WDR11, WDR12, WDR31, WDR74, WDR76, WDR81, WDTC1, WHAMM,
WIPI1, WSB2, XAF1, XBP1, XCL1, XPC, XPOT, XPR1, XRN1, YBX1, YBX2, YPEL1, YTHDF2, YWHAZ, YY1, YY1AP1, ZBTB32, ZBTB40, ZBTB41, ZBTB5, ZBTB7B, ZC3H11A, ZC3H12A, ZC3H12D, ZC3H7A,
ZCCHC14, ZCCHC8, ZDHHC24, ZEB2, ZFP28, ZFP36, ZFP36L1, ZFP36L2, ZFPM1, ZFX, ZFYVE21, ZFYVE9, ZKSCAN2, ZMIZ1, ZMIZ2, ZMPSTE24, ZMYM1, ZMYND12, ZMYND8, ZNF180, ZNF181, ZNF184, ZNF217, ZNF227, ZNF267,
ZNF33B, ZNF35, ZNF414, ZNF428, ZNF439, ZNF460, ZNF471, ZNF506, ZNF518A, ZNF550, ZNF561, ZNF563, ZNF573, ZNF652, ZNF653, ZNF684, ZNF69, ZNF691, ZNF692, ZNF700, ZNF703, ZNF705A, ZNF706, ZNF736, ZNF768,
ZNF791, ZNF827, ZNF841, ZNF883, ZP1, ZPBP2, ZRANB3, ZSCAN2, ZSCAN20, ZW10

Gene list: MYB 26560356 Chip-Seq TH1 Human
Study: PMID:26560356
